# resistance to chemicals: decreased (mutalomycin sodium salt)

Organism: Saccharomyces cerevisiae S288C
Source: Saccharomyces Genome Database phenotype annotations

Genes whose perturbation gives this phenotype (40):
- TLG2 (t-SNARE syntaxin TLG2): null, homozygous diploid, systematic mutation set PMID:24360837
- ARL3 (Arf family GTPase ARL3): null, homozygous diploid, systematic mutation set PMID:24360837
- SNF8 (ESCRT-II subunit protein SNF8): null, homozygous diploid, systematic mutation set PMID:24360837
- YPT7 (Rab family GTPase YPT7): null, homozygous diploid, systematic mutation set PMID:24360837
- APL4 (AP-1 complex subunit gamma): null, homozygous diploid, systematic mutation set PMID:24360837
- VPS74 (Vps74p): null, homozygous diploid, systematic mutation set PMID:24360837
- STP22 (ubiquitin-binding ESCRT-I subunit protein STP22): null, homozygous diploid, systematic mutation set PMID:24360837
- VPS27 (ESCRT-0 subunit protein VPS27): null, homozygous diploid, systematic mutation set PMID:24360837
- ELO2 (fatty acid elongase ELO2): null, homozygous diploid, systematic mutation set PMID:24360837
- PEP12 (SNAP receptor PEP12): null, homozygous diploid, systematic mutation set PMID:24360837
- ARC18 (Arc18p): null, homozygous diploid, systematic mutation set PMID:24360837
- GGA2 (phosphatidylinositol 4-phosphate-binding protein): null, homozygous diploid, systematic mutation set PMID:24360837
- VPS29 (retromer subunit VPS29): null, homozygous diploid, systematic mutation set PMID:24360837
- CKA2 (casein kinase 2 catalytic subunit CKA2): null, homozygous diploid, systematic mutation set PMID:24360837
- APL2 (Apl2p): null, homozygous diploid, systematic mutation set PMID:24360837
- VAM3 (SNAP receptor VAM3): null, homozygous diploid, systematic mutation set PMID:24360837
- VAC14 (Vac14p): null, homozygous diploid, systematic mutation set PMID:24360837
- VHC1 (Vhc1p): null, homozygous diploid, systematic mutation set PMID:24360837
- YER188W (uncharacterized protein): null, heterozygous diploid, systematic mutation set PMID:24360837
- PEP7 (phosphatidylinositol-3-phosphate binding protein): null, homozygous diploid, systematic mutation set PMID:24360837
- VPS36 (ESCRT-II subunit protein VPS36): null, homozygous diploid, systematic mutation set PMID:24360837
- VPS20 (ESCRT-III subunit protein VPS20): null, homozygous diploid, systematic mutation set PMID:24360837
- VPS38 (Vps38p): null, homozygous diploid, systematic mutation set PMID:24360837
- VPS21 (Rab family GTPase VPS21): null, homozygous diploid, systematic mutation set PMID:24360837
- SYS1 (Sys1p): null, homozygous diploid, systematic mutation set PMID:24360837
- VPS30 (beclin 1): null, homozygous diploid, systematic mutation set PMID:24360837
- VPS3 (CORVET complex subunit VPS3): null, homozygous diploid, systematic mutation set PMID:24360837
- VPS9 (guanine nucleotide exchange factor VPS9): null, homozygous diploid, systematic mutation set PMID:24360837
- VPS28 (ESCRT-I subunit protein VPS28): null, homozygous diploid, systematic mutation set PMID:24360837
- VAM7 (Vam7p): null, homozygous diploid, systematic mutation set PMID:24360837
- RCE1 (CAAX prenyl protease): null, homozygous diploid, systematic mutation set PMID:24360837
- MON2 (Mon2p): null, homozygous diploid, systematic mutation set PMID:24360837
- ARF1 (Arf family GTPase ARF1): null, homozygous diploid, systematic mutation set PMID:24360837
- VPS35 (retromer subunit VPS35): null, homozygous diploid, systematic mutation set PMID:24360837
- VPS41 (Vps41p): null, homozygous diploid, systematic mutation set PMID:24360837
- HUR1 (Hur1p): null, homozygous diploid, systematic mutation set PMID:24360837
- PEP8 (retromer subunit PEP8): null, homozygous diploid, systematic mutation set PMID:24360837
- VAM6 (Vam6p): null, homozygous diploid, systematic mutation set PMID:24360837
- SWA2 (auxilin-like protein SWA2): null, homozygous diploid, systematic mutation set PMID:24360837
- VAN1 (Van1p): null, homozygous diploid, systematic mutation set PMID:24360837

Parent terms: is a resistance to chemicals: decreased
